Muscle-slow Muscle Cell
Homo sapiens, Enrichr library Tabula Sapiens

Set type: marker genes of a cell type
Resource: https://tabula-sapiens-portal.ds.czbiohub.org/

Genes (100):
MT-CO2, COX7A1, BIN1, MT-CO1, MT-ND2, RPS29, COX7C, MYL6B, PYGM, RPL23A, PPDPFL, CKM, SOD2, TPT1, MYL3, UQCRB, YBX1, RPL12, S100A6, RPL30, RPL32, RPL38, PDLIM3, RPL29, MYL11,
ACTA1, MYOZ1, RPS27, ENO3, SLN, MT1X, COX6A2, RPL39, MYBPC1, TCAP, RPL35, MB, RPL37, RPS24, RPS15, ANKRD2, GAMT, KLHL41, CSRP3, RPS4X, CA3, GAPDH, TNNI1, RPL8, COXFA4,
MT-ND3, RPS2, NEB, TPM2, RPL13A, TPM3, CRYAB, HSPB1, SLC25A4, RPS28, EEF1A2, MT-CO3, RPS14, MYH7, MT2A, RPS13, YBX3, RPS3A, DES, MT-ATP6, RPS23, RPS25, RPS8, RPS18, PDLIM5,
EIF1, PGAM2, MT-ND4, S100A1, RPS16, STRIT1, TNNT1, MYL1, SELENOW, MT-ND1, GNAS, RPL9, FTH1, RPS15A, ACTN2, MYL2, RPL19, RPL18A, RPL21, RPL37A, RPL41, MYL12A, MT-CYB, TNNC2, RPLP1
